Organism: Homo sapiens
Source: miEAA, miRPathDB GO Molecular function mature

microRNAs (15):
- hsa-miR-1233-5p
- hsa-miR-1343-5p
- hsa-miR-155-5p
- hsa-miR-181c-3p
- hsa-miR-186-5p
- hsa-miR-18a-5p
- hsa-miR-2115-3p
- hsa-miR-214-3p
- hsa-miR-3677-3p
- hsa-miR-4520-3p
- hsa-miR-4633-3p
- hsa-miR-6500-5p
- hsa-miR-6774-3p
- hsa-miR-6881-5p
- hsa-miR-939-5p

microRNA set: ribonucleoside binding
